Organism: Xenopus tropicalis
Source: Gene Ontology annotations
Aspect: biological process
Evidence codes: IBA biological aspect of ancestor

Genes annotated directly: involved in, IBA (4):
- scg2 (secretogranin II)
- LOC100496148 (galectin-4)
- LOC116406955 (galectin-3-like)
- lgals3 (lectin, galactoside-binding, soluble, 3)

GO term: eosinophil chemotaxis
The movement of an eosinophil in response to an external stimulus.
Identifier: GO:0048245
Parent terms: is a granulocyte chemotaxis; is a eosinophil migration
